Organism: Candida tropicalis MYA-3404
Source: Gene Ontology annotations
Aspect: biological process
Evidence codes: IEA electronic annotation

Genes annotated directly: acts upstream of or within, IEA (7):
- VPS34 (phosphatidylinositol 3-kinase)
- MNN2 (Mnn2p)
- FTR2 (Ftr2p)
- FRP1 (Frp1p)
- FTR1 (high-affinity iron permease)
- LSP1 (lipid-binding protein)
- CTR1 (high-affinity Cu transporter)

GO term: iron ion transmembrane transport
A process in which an iron ion is transported from one side of a membrane to the other by means of some agent such as a transporter or pore.
Identifier: GO:0034755
Synonyms: iron ion membrane transport; transmembrane iron transport
Parent terms: is a iron ion transport; is a monoatomic cation transmembrane transport
